Gene list: LINC01657
Species: Homo sapiens
Database: Enrichr library lncHUB lncRNA Co-Expression
Set type: genes whose expression correlates most with the named gene across public RNA-seq samples
Resource: https://amp.pharm.mssm.edu/lnchub/

Genes (100):
- AGO3 (argonaute RISC catalytic component 3)
- ALMS1 (ALMS1 centrosome and basal body associated protein)
- ANKAR (ankyrin and armadillo repeat containing)
- ANKRD36 (ankyrin repeat domain 36)
- ANKRD36B (ankyrin repeat domain 36B)
- ANKRD61 (ankyrin repeat domain 61)
- ARL17A (ARF like GTPase 17A)
- ARL17B (ARF like GTPase 17B)
- ASH1L (ASH1 like histone lysine methyltransferase)
- ATAD2B (ATPase family AAA domain containing 2B)
- BAZ2B (bromodomain adjacent to zinc finger domain 2B)
- BIRC6 (baculoviral IAP repeat containing 6)
- BTBD18 (BTB domain containing 18)
- C11orf65 (chromosome 11 open reading frame 65)
- C6orf163 (chromosome 6 open reading frame 163)
- CCDC200 (coiled-coil domain containing 200)
- CCDC7 (coiled-coil domain containing 7)
- CD160 (CD160 molecule)
- CIMAP1A (ciliary microtubule associated protein 1A)
- DNHD1 (dynein heavy chain domain 1)
- EBLN2 (endogenous Bornavirus like nucleoprotein 2)
- GCNT7 (glucosaminyl (N-acetyl) transferase family member 7)
- GPR52 (G protein-coupled receptor 52)
- HMBOX1 (homeobox containing 1)
- INO80D (INO80 complex subunit D)
- KMT2C (lysine methyltransferase 2C)
- LCOR (ligand dependent nuclear receptor corepressor)
- LRRC37A (leucine rich repeat containing 37A)
- LRRC37A2 (leucine rich repeat containing 37 member A2)
- MGA (MAX dimerization protein MGA)
- N4BP2L2 (NEDD4 binding protein 2 like 2)
- NBPF10 (NBPF member 10)
- NBPF19 (NBPF member 19)
- NKTR (natural killer cell triggering receptor)
- NOTCH2NLA (notch 2 N-terminal like A)
- NUTM2G (NUT family member 2G)
- OCLM
- POMK (protein O-mannose kinase)
- POU5F2 (POU domain class 5, transcription factor 2)
- RBM15 (RNA binding motif protein 15)
- RC3H1 (ring finger and CCCH-type domains 1)
- RPAP2 (RNA polymerase II associated protein 2)
- RSKR (ribosomal protein S6 kinase related)
- SHPRH (SNF2 histone linker PHD RING helicase)
- SMG1 (SMG1 nonsense mediated mRNA decay associated PI3K related kinase)
- SPATA31G1 (SPATA31 subfamily G member 1)
- SPDYE1 (speedy/RINGO cell cycle regulator family member E1)
- SPDYE16 (speedy/RINGO cell cycle regulator family member E16)
- SPDYE2 (speedy/RINGO cell cycle regulator family member E2)
- SPDYE21 (speedy/RINGO cell cycle regulator family member E21)
- SPDYE2B (speedy/RINGO cell cycle regulator family member E2B)
- SPDYE5 (speedy/RINGO cell cycle regulator family member E5)
- SPDYE6 (speedy/RINGO cell cycle regulator family member E6)
- SPDYE9 (speedy/RINGO cell cycle regulator family member E9)
- TAMM41 (TAM41 mitochondrial translocator assembly and maintenance homolog)
- TAS2R3 (taste 2 receptor member 3)
- TAS2R50 (taste 2 receptor member 50)
- TMPPE (transmembrane protein with metallophosphoesterase domain)
- TNRC6B (trinucleotide repeat containing adaptor 6B)
- TSSK4 (testis specific serine kinase 4)
- TYW5 (tRNA-yW synthesizing protein 5)
- USP17L11 (ubiquitin specific peptidase 17 like family member 11)
- USP17L12 (ubiquitin specific peptidase 17 like family member 12)
- USP17L13 (ubiquitin specific peptidase 17 like family member 13)
- USP17L15 (ubiquitin specific peptidase 17 like family member 15)
- USP17L17 (ubiquitin specific peptidase 17 like family member 17)
- USP17L18 (ubiquitin specific peptidase 17 like family member 18)
- USP17L19 (ubiquitin specific peptidase 17 like family member 19)
- USP17L20 (ubiquitin specific peptidase 17 like family member 20)
- USP17L21 (ubiquitin specific peptidase 17 like family member 21)
- USP17L22 (ubiquitin specific peptidase 17 like family member 22)
- USP17L24 (ubiquitin specific peptidase 17 like family member 24)
- USP17L25 (ubiquitin specific peptidase 17 like family member 25)
- USP17L26 (ubiquitin specific peptidase 17 like family member 26)
- USP17L27 (ubiquitin specific peptidase 17 like family member 27)
- USP17L28 (ubiquitin specific peptidase 17 like family member 28)
- USP17L29 (ubiquitin specific peptidase 17 like family member 29)
- USP17L30 (ubiquitin specific peptidase 17 like family member 30)
- USP17L7 (ubiquitin specific peptidase 17 like family member 7)
- ZBED6 (zinc finger BED-type containing 6)
- ZBTB37 (zinc finger and BTB domain containing 37)
- ZNF124 (zinc finger protein 124)
- ZNF141 (zinc finger protein 141)
- ZNF221 (zinc finger protein 221)
- ZNF26 (zinc finger protein 26)
- ZNF417 (zinc finger protein 417)
- ZNF451 (zinc finger protein 451)
- ZNF460 (zinc finger protein 460)
- ZNF546 (zinc finger protein 546)
- ZNF573 (zinc finger protein 573)
- ZNF587B (zinc finger protein 587B)
- ZNF66 (zinc finger protein 66)
- ZNF717 (zinc finger protein 717)
- ZNF782 (zinc finger protein 782)
- ZNF805 (zinc finger protein 805)
- ZNF808 (zinc finger protein 808)
- ZNF81 (zinc finger protein 81)
- ZNF814 (zinc finger protein 814)
- ZNF852 (zinc finger protein 852)
- ZNF91 (zinc finger protein 91)
